vascular endothelial growth factor receptor 3 binding
Canis lupus familiaris, Gene Ontology annotations

Binding to a vascular endothelial growth factor receptor 3.

Identifier: GO:0043185
Synonyms: fms-like-tyrosine kinase (Flt)-4 binding; VEGF receptor 3 binding; VEGFR 3 binding
Parent terms: is a vascular endothelial growth factor receptor binding
Aspect: molecular function
Evidence codes: IBA biological aspect of ancestor; IEA electronic annotation

Genes annotated directly (2):
- VEGFC (vascular endothelial growth factor C): enables, IBA; IEA
- VEGFD (vascular endothelial growth factor D): enables, IEA
